Disease: multiple mitochondrial dysfunctions syndrome 7
Species: Xenopus laevis
Database: Alliance of Genome Resources disease annotations
Description: A multiple mitochondrial dysfunctions syndrome characterized by a clinical spectrum ranging from neonatal fatal glycine encephalopathy to an attenuated phenotype of developmental delay, behavioral problems, limited epilepsy, and variable movement problems that has material basis in homozygous or compound heterozygous mutation in the GCSH gene on chromosome 16q23.
Identifier: DOID:0070733
Synonyms: GCSH-related condition; MMDS7
Parent terms: is a autosomal recessive disease; is a multiple mitochondrial dysfunctions syndrome
Evidence codes: IEA electronic annotation

Associated genes (1):
- gcsh.L (glycine cleavage system protein H (aminomethyl carrier) L homeolog): implicated via orthology, IEA based on GCSH (Hsa)
